mannosyltransferase complex
Homo sapiens, Gene Ontology annotations

A complex that possesses mannosyltransferase activity.

Identifier: GO:0031501
Parent terms: is a intracellular protein-containing complex; is a transferase complex
Child terms with annotated genes: dolichyl-phosphate-mannose-protein mannosyltransferase complex (2); dolichol-phosphate-mannose synthase complex (3); glycosylphosphatidylinositol-mannosyltransferase I complex (2)
Aspect: cellular component
Evidence codes: IBA biological aspect of ancestor

Genes annotated directly (1):
- PIGV (phosphatidylinositol glycan anchor biosynthesis class V): part of, IBA

Further genes annotated to more specific terms (7):
- DPM1 (dolichyl-phosphate mannosyltransferase subunit 1, catalytic)
- DPM2 (dolichyl-phosphate mannosyltransferase subunit 2, regulatory)
- DPM3 (dolichyl-phosphate mannosyltransferase subunit 3, regulatory)
- PIGM (phosphatidylinositol glycan anchor biosynthesis class M)
- PIGX (phosphatidylinositol glycan anchor biosynthesis class X)
- POMT1 (protein O-mannosyltransferase 1)
- POMT2 (protein O-mannosyltransferase 2)
